Disease: primary ciliary dyskinesia 45
Species: Homo sapiens
Database: Rat Genome Database disease ontology annotations
Description: A primary ciliary dyskinesia characterized by absence of inner dynein arms with some axonemal disorganization in airway epithelial cells, absence of both inner and outer dynein arms in sperm from infertile male patients, recurrent sinopulmonary infections, defective mucociliary clearance, and absence of laterality defects that has material basis in homozygous or compound heterozygous mutation in the TTC12 gene on chromosome 11q23.2.
Identifier: DOID:0111857
Synonyms: CILD45; primary ciliary dyskinesia 45 without situs inversus; TTC12-RELATED CONDITION
Parent terms: is a autosomal recessive disease; is a primary ciliary dyskinesia
Evidence codes: IAGP association of genotype and phenotype

Genes annotated directly (2):
- TTC12 (tetratricopeptide repeat domain 12): IAGP from ClinVar; IAGP from OMIM; IAGP from ClinVar PMID:25741868
- DNAH6 (dynein axonemal heavy chain 6): IAGP from ClinVar PMID:25741868
